Organism: Mus musculus
Source: Enrichr library Allen Brain Atlas
Set type: genes expressed above or below the brain average in a brain structure
Resource: http://www.brain-map.org/

Up-regulated or higher (301):
Acap1, Acsbg1, Actbl2, Adam12, Adam17, Adam29, Adam30, Adam7, Adgre5, Adgrg6, Adh4, Aebp1, Ahnak, Alpi, Angpt4, Ankk1, Anxa1, Ap1s2, Apoh, Appl2, Arhgap28, Arhgap5, Atm, Atp7b, B3gnt5,
Bmp2, Bst1, Btn2a2, C11ORF85, C11ORF86, C1ORF185, C3ar1, C6ORF118, C7ORF62, Caps2, Card11, Casp4, Casp8, Casq2, Catsperb, Cavin1, Ccin, Cd163, Cd3d, Cd79b, Cd93, Cdc25a, Cdh19, Celsr1, Cimap1c,
Ckmt2, Col1a1, Commd8, Cpa4, Crls1, Crybb2, Crygc, Csf2ra, Cst5, Cst6, Csta1, CXORF23, CYP4F22, Depdc1b, Diaph3, Dok2, Dsg1a, Dut, Dydc1, Edn1, Edn2, Ednra, Elmod2, Enam, Ermap,
Exd1, Fabp4, Fabp6, Fam180a, Fancc, Fat4, Fbxl7, Fcer2a, Fcgrt, Fgf23, Fgf7, Fgfbp1, Fgfrl1, Fgr, Foxd1, Foxred2, Frem2, Fsd1l, Fxyd4, Gdf10, Gipc2, Gli3, Gnat1, Gnat2, Gnb1l,
Gng13, Gng5, Gpr15, Gpr33, Gpr63, Grtp1, Gys2, Hacd1, Haus7, Hepacam, Hgd, HIST2H2BF, Hmgcll1, Hsd17b6, Hyal4, Dap, Ifitm3, Ifna4, Igsf5, Il13ra2, Il17d, Il18r1, Il1f10, Il1rl1, Invs,
Iqcf5, Islr, Isyna1, Itgb3bp, Kat2b, Kcnk5, Kel, KIAA1751, KIF4A, Kitl, Klrg2, Nrl, Lcn6, Lgals4, Lhx1, Litaf, LOC100507656, Lrfn3, Lrig3, Lrrc10, Lrrc19, Lrtm1, Lyg1, Lyl1, Lyz1,
Mab21l1, Map7d3, Mbd3l1, Mcub, Mei1, Minpp1, Mmp27, Mrgprx3-ps, MRGPRX4, Ms4a3, Ms4a8a, Msr1, Msrb3, Mybpc3, Myl2, Mynn, Myo1g, Myocd, Naa50, Nat8, Nek2, Neurod1, Neurod4, Nfkb2, Nherf4,
Nid1, Nkain3, Tec, Nrk, Nsun3, Nt5c1b, Nt5c2, Ntn1, Nup35, Or10s1, Or13d1, Or1b1, OR1L6, Or1l8, OR3A3, Or51i2, Or5i1, Or6f1, Pals2, Papln, Parp12, Pbk, Pcp2, Pcsk6, Pex7,
Pfas, Pfkfb1, Phldb2, Pign, Pigv, Pla2g4b, Plb1, Plcxd3, Plin2, Plxdc1, Pnmt, Pole, Polr2c, Popdc3, Pou4f2, Ppp1r35, Prdm6, Prkag3, Prkd1, Prmt6, Prpf4, Prr16, Prss27, Ptpdc1, Ptprm,
Pygm, Rasgrp2, Rassf10, Rdm1, Rgr, Rhbg, Ripor3, Rnase10, Rnase12, Rnf111, Rnf144a, Rpe65, Rpp40, S100a6, Samd11, Scarf1, Sec61b, Sema3f, Serpina11, Serpinb12, Spic, Serpinh1, Sh2d4a, Slc10a2, Slc16a9,
Slc26a1, Slc47a1, Slc6a12, SLFN12L, Sox14, Sox17, Sox6, Spata22, Spata25, Spink5, Spmap2l, Spopl, Spsb2, Stk17b, Sumo3, Sun5, Svopl, Taar6, Taar9, Tacr2, Tbpl2, Tceal7, Tcf7l2, Tcp11x2, Tekt3,
Tes, Thbd, Tigd2, Timp4, Tmem45b, Tnfrsf11a, Tnfsf15, Tnfsf18, Tpbg, Trim42, Tspan8, Tspo2, Ttn, Ube2e1, Ube2t, Ubqln2, Ugt3a1, Vax1, Vezf1, Wbp2nl, Wdr25, Wfdc9, Xpnpep2, Zfp641, ZNF334,
Zscan10

Down-regulated or lower (300):
Syt4, Mrps5, Donson, Mybbp1a, Slc26a8, Trex1, Riox2, Fgd2, Gmfb, Gtf3c5, Bscl2, C21ORF59, Lsm14a, Mthfr, Gask1a, Bbs7, NAT6, Dync1li1, Hook2, Arl6ip1, Fdps, Gas2l1, Arf3, Cox7a2, Hsd17b10,
Jun, Pcgf1, Cyp51, Top3b, Wdr47, Ip6k2, Entpd1, Atg16l2, Eipr1, Trappc2l, Zhx1, Eif2b2, Ddx39a, Gabarap, Anln, Prelid3b, Sms, Kcnv2, Fam98c, Hand1, Nhp2, Armc8, Entpd5, Frmd4a, Lig1,
Abhd16a, Emd, Ascc2, Cdkn2c, Pakap, Ormdl3, Maco1, Snca, Fis1, Wdr74, Vps11, Rps28, Kti12, Fads1, Tmem50b, Mms19, Omg, Actg1, Dcdc2a, KIAA1024L, Ndufb9, C5ORF30, Lag3, Psmd1, Il34,
Trpc5, Eif2b4, Epm2aip1, Lta4h, Tomm6, Cnot1, Cant1, Erap1, Tle1, Snrnp27, Gtf3c6, Ap2m1, Coq7, Mycbp2, Thoc3, Cog2, Gabrg1, Ccnh, Terf1, Rps12, Copa, Ppcdc, Txndc5, Clptm1, Tsc22d1,
Vps37c, Golga7, Isg15, Crh, Fah, Nudt1, Cbx5, Dmwd, Caskin2, Scarb2, Dpysl5, Man1b1, Noc3l, Dhcr7, Arhgdig, Arpc1a, Pcyox1, Lgals8, Tfpi, Stx7, Dbnl, Dnaaf11, Rexo2, Rpn1, Sav1,
Armc6, Bbox1, Vps28, Negr1, Sema5a, Tmlhe, Nipal3, Nol3, Traf5, Coro1c, Ttl, Gps1, Ssbp4, Heatr1, Psmb1, Anapc4, ISY1-RAB43, Cd99l2, Usp21, Get3, Amfr, Tmed4, Patz1, Cab39l, Hip1r,
Mtmr6, Atp11b, Morn4, Dhx30, Ptp4a3, Fasn, Entrep1, Cdo1, Pfdn2, Cs, MZT2A, Mcrip2, Ube2q2, Fgf3, Timcc, Anks3, C19ORF43, Tubb2a, Dnaja4, Yap1, Rpl18a, Ipo13, Fads3, Trpc4ap, C17ORF80,
Zfp410, Ubl5, Angel2, Plbd1, Pex5, Kctd4, Sec24d, Rps10, Mkln1, Capza1, Zmym3, Clk2, Lin9, Cish, Pfkl, Ap3s1, Fxyd6, Mttp, Sh3kbp1, Commd10, Cacng4, Rin2, Lime1, Phlpp2, Rab3b,
Cntn1, Sltm, Exoc7, Use1, Vps35, Fkbp3, Nfatc1, Fig4, Zdhhc20, Tmpo, Bmpr2, Spcs2, Srsf11, Sez6l2, Get1, Rpl37a, Kctd10, Tmem186, Tkt, C15ORF57, Slc25a17, Osgin1, Cds2, Rufy2, Pnma2,
Azin1, Drc3, Snrpd2, Gng11, Dmtf1, Mpnd, Atp8b2, Csnk2a1, Srbd1, Uqcrc2, Uqcrc1, Pafah1b2, Sec61g, Myo5b, Tmem242, Numbl, Gng3, L1cam, Eif2s1, Zdbf2, Ndufa7, Alg2, Eef1b2, Stard3nl, Kifap3,
Atp6v1a, Gtf2i, Pak3, Dnajb12, Slc7a5, Hdac6, Rab27b, Mrpl20, Pecr, Rad54l, Timm22, Arhgdia, Wnt8a, Gnb2, Prkag2, Tmeff1, Pkig, Fabp3, Sf3a1, Txndc9, Slc16a4, Rnf121, Lmo7, Tfcp2, Ecsit,
Anapc2, Mtif2, Npdc1, Slit2, Snx10, Ilkap, Utrn, Rps21, Asb7, Cdc34, Edf1, Sgsm3, Exosc2, Cd1d1, C12ORF10, Rnf130, Msx2, Pik3r4, Ankrd13d, Trip4, Bcl2l2, Taf6, Mfsd6, Zfp661, Arpc5

Gene list: external cortical nucleus of inferior colliculus
